# pronuclear migration

Organism: Danio rerio
Source: ZFIN single-gene phenotypes, by affected structure or process
Aspect: biological process

The directed movement of the male and female pronuclei towards each other prior to their fusion.

Genes whose perturbation gives this phenotype (1):
- irag2 (inositol 1,4,5-triphosphate receptor associated 2): (disrupted) lrmp<t1497/t1497> ZDB-PUB-120503-1

Identifier: GO:0035046
Parent terms: is a nuclear migration; part of single fertilization
